Organism: Rattus norvegicus
Source: PathWhiz, Enrichment Map gene sets
Note: members projected from human orthologs

Genes (3):
Ace Agt Ren

Pathway: Fosinopril Action Pathway
Identifier: PW000227
